Organism: Homo sapiens
Source: Harmonizome dataset GO Biological Process Annotations 2023
Set type: biological process
Association: gene-biological process associations from curated gene annotations
Measurement: association by literature curation

Genes (18):
RO60, IFITM2, AXL, PDE12, BST2, TPR, KLHL20, IFITM1, GAS6, PYHIN1, GATA3, ADAR, LAMP3, IFNAR1, MX2, IFNAR2, IFITM3, EIF2AK2

Gene set: response to interferon-alpha
Any process that results in a change in state or activity of a cell or an organism (in terms of movement, secretion, enzyme production, gene expression, etc.) as a result of an interferon-alpha stimulus. Interferon-alpha is a type I interferon. (Gene Ontology, GO_0035455)
Link: http://amigo.geneontology.org/amigo/term/GO_0035455
